Organism: Homo sapiens
Source: Harmonizome dataset GeneRIF Biological Term Annotations
Set type: biological term
Association: gene-biological term associations from literature-supported statements describing functions of genes
Measurement: association by literature curation

Genes (33):
AKAP3 ANKRD30A BRCA2 CALR3 CCDC110 CNOT9 CT55 CTAG1B CTCFL DDX43 DSCR8 EGFR EGLN2 FBXO39 FGFR2 HLA-A IGHG1 IGKC IGSF11 KNL1 MAGEA3 MAGEA4 MAGEC1 ODF4 PLAC1
SPANXA1 SPANXC SSX2 SSX5 SYCP1 TEX101 TLR4 XAGE1B

Gene set: cancertestis
